Disease: primary autosomal recessive microcephaly 5
Species: Caenorhabditis elegans
Database: Alliance of Genome Resources disease annotations
Description: A primary autosomal recessive microcephaly that has material basis in homozygous or compound heterozygous mutation in the ASPM gene on chromosome 1q31.
Identifier: DOID:0070280
Synonyms: MCPH5
Parent terms: is a autosomal recessive primary microcephaly
Evidence codes: IEA electronic annotation

Associated genes (1):
- aspm-1 (Calponin-homology (CH) domain-containing protein): implicated via orthology, IEA based on ASPM (Hsa); IEA based on ASPM (Hsa), asp (Dme)
